Organism: Rattus norvegicus
Source: Rat Genome Database disease ontology annotations
Evidence codes: ISO sequence orthology

Genes annotated directly (1):
- Nup133 (nucleoporin 133): ISO from OMIM; ISO from ClinVar PMID:25741868

Disease: Galloway-Mowat syndrome 8
A Galloway-Mowat syndrome characterized by impaired psychomotor development, poor overall growth with microcephaly, and early-onset progressive nephrotic syndrome associated with focal segmental glomerulosclerosis on renal biopsy that has material basis in homozygous mutation in the NUP133 gene on chromosome 1q42.
Identifier: DOID:0061291
Synonyms: GAMOS8
Parent terms: is a autosomal recessive disease; is a Galloway-Mowat syndrome
